# Spermine

Organism: Homo sapiens
Source: Harmonizome dataset CTD Gene-Chemical Interactions
Set type: chemical
Association: gene-chemical associations by manual literature curation
Measurement: association by literature curation

A polyazaalkane that is tetradecane in which the carbons at positions 1, 5, 10 and 14 are replaced by nitrogens. Spermine has broad actions on cellular metabolism. (Chemical Entities of Biological Interest Ontology, CHEBI_15746)

Genes (20):
- ASIC1 (acid sensing ion channel subunit 1)
- ODC1 (ornithine decarboxylase 1)
- CASP3 (caspase 3)
- NFE2L2 (NFE2 like bZIP transcription factor 2)
- NQO1 (NAD(P)H quinone dehydrogenase 1)
- NOS2 (nitric oxide synthase 2)
- SMOX (spermine oxidase)
- CASP7 (caspase 7)
- MYOD1 (myogenic differentiation 1)
- CASP9 (caspase 9)
- CASR (calcium sensing receptor)
- DIABLO (diablo IAP-binding mitochondrial protein)
- GJA5 (gap junction protein alpha 5)
- MAPK8 (mitogen-activated protein kinase 8)
- NPPA (natriuretic peptide A)
- CASP8 (caspase 8)
- GRIN2B (glutamate ionotropic receptor NMDA type subunit 2B)
- ADRB2 (adrenoceptor beta 2)
- ADRB1 (adrenoceptor beta 1)
- BCL2 (BCL2 apoptosis regulator)

Link: http://ctdbase.org/detail.go?type=chem&acc=D013096
